Organism: Homo sapiens
Source: Enrichr library Elsevier Pathway Collection
Set type: genes taking part in a curated pathway
Resource: http://www.transgene.ru/disease-pathways/

Genes (36):
TRAF2 IFNB1 IL6 TLR4 CCL22 BIRC5 CCR7 NFKBIA CD79B SYK AKT1 TNFRSF13C TNF CXCL12 CCL21 CXCL13 MAP3K8 PIK3AP1 CXCR5 IRF8 MAP3K14 VDR MIR155 AIRE MIR146A
PDPK1 LYN CXCR4 TNFSF13B CHRNA1 CD79A CCL17 IL1A CASP9 MIR146B AICDA

Set: Thymic Follicular Hyperplasia
